# clathrin-coated pit

Organism: Bos taurus
Source: Gene Ontology annotations
Aspect: cellular component
Evidence codes: IBA biological aspect of ancestor; IDA direct assay; IEA electronic annotation; ISS sequence or structural similarity

A part of the endomembrane system in the form of an invagination of a membrane upon which a clathrin coat forms, and that can be converted by vesicle budding into a clathrin-coated vesicle. Coated pits form on the plasma membrane, where they are involved in receptor-mediated selective transport of many proteins and other macromolecules across the cell membrane, in the trans-Golgi network, and on some endosomes.

Genes annotated directly (6):
- AAK1 (AP2 associated kinase 1): located in, IDA PMID:11877461; IEA
- BMPR2 (bone morphogenetic protein receptor type 2): is active in, IEA
- CCDC32 (coiled-coil domain containing 32): part of, IEA
- DNM2 (dynamin 2): located in, ISS; IEA
- FCHO2 (FCH and mu domain containing endocytic adaptor 2): is active in, IBA | located in, IEA
- INPP5F (inositol polyphosphate-5-phosphatase F): colocalizes with, IEA

Genes annotated directly: located in, IEA (31):
- AP1S1 (adaptor related protein complex 1 subunit sigma 1)
- AP1S2 (adaptor related protein complex 1 subunit sigma 2)
- AP1S3 (adaptor related protein complex 1 subunit sigma 3)
- APP (amyloid beta precursor protein)
- ARRB1 (arrestin beta 1)
- ARRB2 (arrestin beta 2)
- ATAT1 (alpha tubulin acetyltransferase 1)
- BMP2K (BMP2 inducible kinase)
- CUBN (cubilin)
- DGKD (diacylglycerol kinase delta)
- DNM1 (dynamin 1)
- DNM1L (dynamin 1 like)
- EPS15 (epidermal growth factor receptor pathway substrate 15)
- FCHO1 (FCH and mu domain containing endocytic adaptor 1)
- FCHSD2 (FCH and double SH3 domains 2)
- ITSN1 (intersectin 1)
- LDLR (low density lipoprotein receptor)
- LRP2 (LDL receptor related protein 2)
- MYO6 (myosin VI)
- NECAP1 (NECAP endocytosis associated 1)
- NUMB (NUMB endocytic adaptor protein)
- OCRL (OCRL inositol polyphosphate-5-phosphatase)
- PICALM (phosphatidylinositol binding clathrin assembly protein)
- RAB35 (RAB35, member RAS oncogene family)
- REPS1 (RALBP1 associated Eps domain containing 1)
- SELE (selectin E)
- SGIP1 (SH3GL interacting endocytic adaptor 1)
- SH3BP4 (SH3 domain binding protein 4)
- TFRC (transferrin receptor)
- TNK2 (tyrosine kinase non receptor 2)
- VLDLR (very low density lipoprotein receptor)

Further genes annotated to more specific terms (11):
- AP2S1 (adaptor related protein complex 2 subunit sigma 1)
- CLTA (clathrin light chain A)
- CLTB (clathrin light chain B)
- AP2B1 (adaptor related protein complex 2 subunit beta 1)
- AP2A2 (adaptor related protein complex 2 subunit alpha 2)
- CLTC (clathrin heavy chain)
- STON1 (stonin 1)
- AP2M1 (adaptor related protein complex 2 subunit mu 1)
- EPS15L1 (epidermal growth factor receptor pathway substrate 15 like 1)
- SLC18A3 (solute carrier family 18 member A3)
- TBC1D5 (TBC1 domain family member 5)

Identifier: GO:0005905
Synonyms: coated pit
Parent terms: is a membrane; part of endomembrane system
Child terms with annotated genes: clathrin coat of coated pit (14)
